P02722 Acetate utilization
Homo sapiens, miEAA, miRWalk Pathways mature

microRNAs (5):
hsa-miR-191-5p, hsa-miR-34a-5p, hsa-miR-335-5p, hsa-miR-25-3p, hsa-miR-125b-5p
